N-acetylglucosamine metabolic process
Mus musculus, Gene Ontology annotations

The chemical reactions and pathways involving N-acetylglucosamine. The D isomer is a common structural unit of glycoproteins in plants, bacteria and animals; it is often the terminal sugar of an oligosaccharide group of a glycoprotein.

Identifier: GO:0006044
Synonyms: N-acetylglucosamine metabolism
Parent terms: is a amino sugar metabolic process
Child terms with annotated genes: N-acetylglucosamine biosynthetic process (2); N-acetylglucosamine catabolic process (4)
Aspect: biological process
Evidence codes: IBA biological aspect of ancestor; IDA direct assay; IEA electronic annotation; IMP mutant phenotype; ISO sequence orthology; TAS traceable author statement

Genes annotated directly (16):
- Amdhd2 (amidohydrolase domain containing 2): involved in, IEA
- Chst1 (carbohydrate sulfotransferase 1): involved in, IBA
- Chst2 (carbohydrate sulfotransferase 2): acts upstream of or within, TAS PMID:9712885 | involved in, IBA; IEA; ISO
- Chst3 (carbohydrate sulfotransferase 3): involved in, IBA
- Chst4 (carbohydrate sulfotransferase 4): involved in, IBA; ISO
- Chst5 (carbohydrate sulfotransferase 5): involved in, IDA PMID:11278593; IDA PMID:12218059; IBA
- Chst7 (carbohydrate sulfotransferase 7): involved in, IBA; IEA; ISO
- Extl2 (exostosin-like glycosyltransferase 2): involved in, IMP PMID:12562774; IEA; ISO
- Gnpda1 (glucosamine-6-phosphate deaminase 1): involved in, IEA
- Gnpda2 (glucosamine-6-phosphate deaminase 2): involved in, IEA
- Gnpnat1 (glucosamine-phosphate N-acetyltransferase 1): involved in, ISO
- Hexb (hexosaminidase B): involved in, ISO; IEA
- Mgat3 (mannoside acetylglucosaminyltransferase 3): acts upstream of or within, IDA PMID:24619415 | involved in, IBA
- Nagk (N-acetylglucosamine kinase): acts upstream of or within, IDA PMID:10824116
- Oga (O-GlcNAcase): involved in, ISO; IEA
- Renbp (renin binding protein): acts upstream of or within, IMP PMID:10809771 | involved in, ISO; IEA

Further genes annotated to more specific terms (2):
- Gne (glucosamine (UDP-N-acetyl)-2-epimerase/N-acetylmannosamine kinase)
- Nanp (N-acetylneuraminic acid phosphatase)
